TG(22:2(13Z,16Z)/18:0/22:5(4Z,7Z,10Z,13Z,16Z))
Homo sapiens, Harmonizome dataset HMDB Metabolites of Enzymes

Link: http://www.hmdb.ca/metabolites/HMDB54373
Set type: metabolite
Association: protein-metabolite associations by manual literature curation
Measurement: association by literature curation

Genes (34):
APOA1, APOA4, APOA5, APOB, APOC3, APOE, CD36, CEL, CES1, CETP, CPT1A, CPT1B, CPT2, DGAT1, DGAT2, LIPA, LIPC, LIPE, LIPF, LIPG, LPL, MGLL, MOGAT1, MOGAT2, MOGAT3,
MTTP, P4HB, PLB1, PNLIP, PNLIPRP1, PNLIPRP2, PNPLA3, PNPLA4, SLC27A1
